Regulator: PAPOLA (poly(A) polymerase alpha)
Species: Homo sapiens
Database: RegNetwork

Targets (4):
SNRPA, CPSF3, YWHAE, SMAD2
